# moyamoya disease

Organism: Homo sapiens
Source: Harmonizome dataset GAD Gene-Disease Associations
Set type: disease
Association: gene-disease associations curated from genetic association studies
Measurement: genetic association by data aggregation from genome-wide association and other genetic association studies

A cerebral arterial disease characterized by constriction of certain arteries at the base of the brain. Blood flow is blocked by the constriction and also by blood clots. (Human Disease Ontology, DOID_13099)

Genes (7):
- HLA-B (major histocompatibility complex, class I, B)
- MMP13 (matrix metallopeptidase 13)
- MMP2 (matrix metallopeptidase 2)
- MMP3 (matrix metallopeptidase 3)
- MMP9 (matrix metallopeptidase 9)
- RNF213 (ring finger protein 213)
- TIMP2 (TIMP metallopeptidase inhibitor 2)
